# cytoskeleton

Organism: Homo sapiens
Source: Gene Ontology annotations
Aspect: cellular component
Further genes annotated only to more specific terms: 1523
Evidence codes: IBA biological aspect of ancestor; IC inferred by curator; IDA direct assay; IEA electronic annotation; ISS sequence or structural similarity; NAS non-traceable author statement; TAS traceable author statement

A cellular structure that forms the internal framework of eukaryotic and prokaryotic cells. The cytoskeleton includes intermediate filaments, microfilaments, microtubules, the microtrabecular lattice, and other structures characterized by a polymeric filamentous nature and long-range order within the cell. The various elements of the cytoskeleton not only serve in the maintenance of cellular shape but also have roles in other cellular functions, including cellular movement, cell division, endocytosis, and movement of organelles.

Genes annotated directly (127):
- RIPK2 (receptor interacting serine/threonine kinase 2): located in, IDA PMID:21887730
- MPP2 (MAGUK p55 scaffold protein 2): located in, IDA PMID:19665017; IEA
- AKAP4 (A-kinase anchoring protein 4): located in, TAS PMID:9822690
- TPM3 (tropomyosin 3): located in, TAS PMID:16130169; NAS PMID:3418707; IEA
- HSPB1 (heat shock protein family B (small) member 1): located in, TAS PMID:16130169
- MPZL2 (myelin protein zero like 2): located in, TAS PMID:9585423
- KRT77 (keratin 77): located in, IDA PMID:16117782
- ROCK1 (Rho associated coiled-coil containing protein kinase 1): is active in, IBA | located in, ISS; IEA
- SDCBP (syndecan binding protein): located in, NAS PMID:9391086; IEA
- BASP1 (brain abundant membrane attached signal protein 1): located in, TAS PMID:9749536
- S100A8 (S100 calcium binding protein A8): located in, TAS PMID:22489132; IEA
- SNTG1 (syntrophin gamma 1): located in, IDA; IEA
- HTRA2 (HtrA serine peptidase 2): located in, IDA (existence overlaps cellular response to hydrogen peroxide) PMID:24798695
- CR1 (complement C3b/C4b receptor 1 (Knops blood group)): located in, IDA (part of erythrocyte) PMID:18684861
- HINT1 (histidine triad nucleotide binding protein 1): located in, TAS PMID:8812426
- MTCL1 (microtubule crosslinking factor 1): located in, IDA PMID:23902687; IEA
- MAEA (macrophage erythroblast attacher, E3 ubiquitin ligase): located in, IDA PMID:16510120; IEA
- ITPKA (inositol-trisphosphate 3-kinase A): located in, IDA PMID:1847047; IEA
- EPPK1 (epiplakin 1): located in, IDA PMID:15671067; IEA
- MACF1 (microtubule actin crosslinking factor 1): located in, NAS PMID:10529403; IEA
- HAP1 (huntingtin associated protein 1): located in, TAS PMID:9361024; IEA
- SLC30A9 (solute carrier family 30 member 9): located in, IDA PMID:10409434
- DYNLL1 (dynein light chain LC8-type 1): located in, IDA PMID:20921139; IEA
- CEP295 (centrosomal protein 295): located in, IDA PMID:20844083; IEA
- CALD1 (caldesmon 1): located in, TAS PMID:1555769; TAS PMID:16130169; IEA
- TPM4 (tropomyosin 4): located in, TAS PMID:16130169; IEA
- FARP1 (FERM, ARH/RhoGEF and pleckstrin domain protein 1): located in, TAS PMID:9425278
- IGF2BP2 (insulin like growth factor 2 mRNA binding protein 2): located in, IDA PMID:15618018
- AKAP9 (A-kinase anchoring protein 9): located in, TAS PMID:9482789
- P4HB (prolyl 4-hydroxylase subunit beta): located in, IDA (part of bone marrow cell) PMID:24415753
- MAPK3 (mitogen-activated protein kinase 3): located in, TAS PMID:19565474; IEA
- CLU (clusterin): colocalizes with, IDA (part of brain) PMID:25051234
- MYL9 (myosin light chain 9): is active in, ISS | located in, IEA
- BIN1 (bridging integrator 1): colocalizes with, IDA (part of brain) PMID:25051234
- PDLIM4 (PDZ and LIM domain 4): located in, IDA PMID:21636573; IEA
- MYO1E (myosin IE): located in, IDA PMID:17257598; IEA
- FGR (FGR proto-oncogene, Src family tyrosine kinase): colocalizes with, IDA PMID:8603737 | located in, IEA
- TEC (tec protein tyrosine kinase): located in, IDA PMID:9299487; IDA PMID:9652744; IEA
- GYS2 (glycogen synthase 2): located in, ISS
- VIM (vimentin): located in, TAS PMID:16130169; IDA PMID:16769727; IEA
- CTTN (cortactin): located in, TAS PMID:9054437; IEA
- LDB3 (LIM domain binding 3): located in, IDA PMID:10427098; IEA
- ARHGEF2 (Rho/Rac guanine nucleotide exchange factor 2): is active in, IBA | located in, IDA PMID:21887730; IEA
- PTK2 (protein tyrosine kinase 2): located in, TAS PMID:10801330; IEA
- AMBRA1 (autophagy and beclin 1 regulator 1): is active in, IDA PMID:20921139 | located in, IEA
- ITPKB (inositol-trisphosphate 3-kinase B): located in, IDA PMID:12747803; IEA
- SYN1 (synapsin I): located in, IDA PMID:24327345
- DCX (doublecortin): located in, TAS PMID:11001923
- CAPZA1 (capping actin protein of muscle Z-line subunit alpha 1): located in, TAS PMID:16130169; IEA
- ACTN2 (actinin alpha 2): located in, NAS PMID:12809483
- RIPOR2 (RHO family interacting cell polarization regulator 2): located in, IDA PMID:17150207; IEA
- TNIK (TRAF2 and NCK interacting kinase): located in, IDA PMID:15342639; IEA
- ANK1 (ankyrin 1): located in, NAS PMID:1833445; IEA
- TUBB4B (tubulin beta 4B class IVb): located in, TAS PMID:16130169; IEA
- TBCC (tubulin folding cofactor C): located in, TAS PMID:8706133
- TUBA4A (tubulin alpha 4a): located in, IDA PMID:24327345; IEA
- ACTL7A (actin like 7A): located in, TAS PMID:10373328; IEA
- PARVG (parvin gamma): located in, TAS PMID:11171322; IEA
- ACTG1 (actin gamma 1): located in, TAS PMID:16130169; ISS; IEA
- UTRN (utrophin): located in, TAS PMID:8977119; IEA
- PDLIM1 (PDZ and LIM domain 1): located in, IDA PMID:10861853; IDA PMID:11110697; IEA
- PPL (periplakin): located in, TAS PMID:9521878; IEA
- MAPK1 (mitogen-activated protein kinase 1): located in, TAS PMID:19565474
- HIP1 (huntingtin interacting protein 1): located in, TAS PMID:9147654
- TPM1 (tropomyosin 1): located in, TAS PMID:16130169; IEA
- DGKQ (diacylglycerol kinase theta): located in, IDA PMID:10066731; IEA
- MVP (major vault protein): located in, IDA PMID:16441665
- EPB41L4B (erythrocyte membrane protein band 4.1 like 4B): located in, TAS PMID:10783258
- DBN1 (drebrin 1): is active in, IBA | located in, IDA PMID:24327345
- NOS1 (nitric oxide synthase 1): located in, ISS; IEA; ISS PMID:7545544
- LLGL1 (LLGL scribble cell polarity complex component 1): located in, TAS PMID:7542763; IEA
- ITGB1BP1 (integrin subunit beta 1 binding protein 1): is active in, IBA | located in, ISS; IEA
- S100A12 (S100 calcium binding protein A12): located in, TAS PMID:18443896; IEA
- DDX20 (DEAD-box helicase 20): located in, TAS PMID:10383418
- DMD (dystrophin): located in, TAS PMID:3282674; IEA
- CDK5RAP2 (CDK5 regulatory subunit associated protein 2): located in, NAS PMID:10721722; IEA
- KLHL41 (kelch like family member 41): is active in, IBA | located in, ISS; IEA
- TRIP6 (thyroid hormone receptor interactor 6): located in, IDA PMID:16624523; IEA
- KRT16 (keratin 16): is active in, IBA | located in, IDA (part of keratinocyte) PMID:20403371
- FSCN3 (fascin actin-bundling protein 3): located in, TAS PMID:10783262; IEA
- STOM (stomatin): located in, IDA PMID:1547348; IEA
- DNAI1 (dynein axonemal intermediate chain 1): located in, TAS PMID:10577904; IEA
- LRRFIP1 (LRR binding FLII interacting protein 1): located in, TAS PMID:9671805
- CCT3 (chaperonin containing TCP1 subunit 3): located in, TAS PMID:8001976
- NOD2 (nucleotide binding oligomerization domain containing 2): located in, IDA PMID:21887730
- PLEKHN1 (pleckstrin homology domain containing N1): is active in, IBA | located in, IDA PMID:18191643
- CNN1 (calponin 1): located in, IDA PMID:8616889
- ARHGDIB (Rho GDP dissociation inhibitor beta): located in, TAS PMID:16130169
- CDC42BPB (CDC42 binding protein kinase beta): is active in, IBA | located in, TAS PMID:9418861
- SNAP25 (synaptosome associated protein 25): located in, IDA PMID:24327345
- FSCN1 (fascin actin-bundling protein 1): located in, IDA PMID:9571235; IEA
- RHOF (ras homolog family member F, filopodia associated): located in, NAS PMID:11084341; IEA
- PKP4 (plakophilin 4): located in, IDA PMID:8937994
- DYNLL2 (dynein light chain LC8-type 2): located in, IDA PMID:20921139; IEA
- WASF1 (WASP family member 1): located in, TAS PMID:10970852; IEA
- PTPN21 (protein tyrosine phosphatase non-receptor type 21): located in, TAS PMID:7519780; IEA
- MCF2 (MCF.2 cell line derived transforming sequence): located in, TAS PMID:3056717
- EDA (ectodysplasin A): located in, TAS PMID:10484778
- ALDOC (aldolase, fructose-bisphosphate C): located in, IC PMID:9244396
- SEPTIN14 (septin 14): located in, IDA PMID:31450874; IEA
- MYL2 (myosin light chain 2): located in, IDA PMID:17043135; TAS PMID:8673105
- CASP8 (caspase 8): located in, TAS PMID:10891503
- NEFH (neurofilament heavy chain): located in, IDA PMID:24327345; IEA
- TUBB (tubulin beta class I): located in, TAS PMID:16130169; IEA
- KRT1 (keratin 1): located in, TAS PMID:1381288
- UXT (ubiquitously expressed prefoldin like chaperone): located in, IDA PMID:12762840
- BICD1 (BICD cargo adaptor 1): located in, NAS PMID:9367685
- CAPZB (capping actin protein of muscle Z-line subunit beta): located in, TAS PMID:16130169; IEA
- ACTB (actin beta): located in, TAS PMID:16130169; IDA PMID:24327345; ISS; ISS (part of brain); 1 more
- ALOX15B (arachidonate 15-lipoxygenase type B): located in, IDA PMID:12704195; IEA
- CFAP276 (cilia and flagella associated protein 276): located in, IDA PMID:31199454; IEA
- SMTN (smoothelin): located in, TAS PMID:8707825; IEA
- MSN (moesin): located in, TAS PMID:16130169; TAS PMID:1924289; IEA
- EPB42 (erythrocyte membrane protein band 4.2): located in, TAS PMID:1350227; IEA
- CMAHP (cytidine monophospho-N-acetylneuraminic acid hydroxylase, pseudogene): located in, IDA PMID:19890979
- SPRY2 (sprouty RTK signaling antagonist 2): is active in, IBA | located in, ISS (part of cardiocyte); IEA
- NF2 (NF2, moesin-ezrin-radixin like (MERLIN) tumor suppressor): located in, TAS PMID:8379998; IEA
- S100A9 (S100 calcium binding protein A9): located in, TAS PMID:22489132; IEA
- PINK1 (PTEN induced kinase 1): located in, IDA (existence overlaps cellular response to hydrogen peroxide) PMID:24798695
- ZC3H12A (zinc finger CCCH-type containing 12A): located in, IDA PMID:19909337
- VCL (vinculin): is active in, IBA | located in, TAS PMID:16130169; IEA
- TCHH (trichohyalin): located in, NAS PMID:7686953
- DYRK1A (dual specificity tyrosine phosphorylation regulated kinase 1A): colocalizes with, IDA PMID:24327345
- PCLO (piccolo presynaptic cytomatrix protein): located in, NAS PMID:10508862
- LRPPRC (leucine rich pentatricopeptide repeat containing): located in, IDA PMID:12762840
- ARHGDIA (Rho GDP dissociation inhibitor alpha): located in, TAS PMID:16130169
- CNN2 (calponin 2): located in, TAS PMID:8889829

Genes annotated directly: is active in, IBA (52):
C15orf62, CCDC110, CCDC146, CDC42BPA, CDC42BPG, CFAP58, CIMAP1A, CIMAP1B, CIMAP1C, CIMAP1D, DYRK2, DYRK3, DYRK4, KANK1, KANK3, KANK4, KRT10, KRT12, KRT13, KRT15, KRT17, KRT18, KRT19, KRT20, KRT23,
KRT24, KRT25, KRT26, KRT27, KRT28, KRT31, KRT32, KRT33A, KRT33B, KRT34, KRT35, KRT36, KRT37, KRT38, KRT39, KRT40, KRT9, LOC100653049, RAC1, RAC2, RHOBTB1, RHOBTB2, RHOG, ROCK2, SAXO1,
SAXO2, STPG3

Genes annotated directly: located in, IEA (605):
WAS, EML5, ARPC5L, FER, ARPC5, SCIN, KIF13B, CFL2, BCAS3, SGCD, KIF21B, TSGA10IP, PPP1R18, SNTA1, ACTBL2, VASH2, MYZAP, ACTRT3, MAP2, RNF128, SPTAN1, BICD2, AIF1, MAP1LC3B, ARPC3,
USH1C, SPTBN5, WASF2, FSCN2, TNS1, DYNC1I2, TGFB1I1, NEFM, FAM161B, GABARAP, CSTPP1, TOR1A, ABI2, SHTN1, DYNC1LI2, CORO1A, TRIB2, KIF21A, ARHGEF40, HOOK3, KIFBP, PPP1R12B, APC2, VIL1, NEK8,
SGCB, SEPTIN9, SSH2, CFAP61, STIM1, MAST2, RUSC1, GPER1, PSTPIP1, HIP1R, TUBA3C, PFN1, KAZN, DCTN2, SNTB2, MTCL2, OSBPL10, TRIM54, ACTG2, PALLD, LRRK2, KATNB1, CATIP, FRMD4B, PTPN13,
BFSP1, PLEKHG3, CLIP1, ABL2, CTNNA2, MYO15B, GAS2L1, MAP4, TBCEL, CSRP3, SEPTIN2, PPP1R9B, SEPTIN10, TPPP3, PLEC, ACTR1B, KIF16B, ACTRT2, HCK, ARPC1B, MYO7A, ZNF185, TBCB, MAP1S, PLEKHH3,
ELMOD3, RIN1, KIF5B, BAIAP2L1, CKAP4, ACTR3, DRC4, PGM5, MAP2K6, IFT54, EPB41L2, SACK1H, SEPTIN5, SPTBN1, PDE4DIP, KIF3B, MTUS2, UBR4, RIMBP3, TTC17, MICALL2, KLC3, SLAIN2, ARHGEF18, KIF6,
SSH1, PPP2R2B, NEDD9, MYCBP2, TMCO5A, CCSER2, SEPTIN11, DST, AUTS2, LRRC26, MARCKSL1, MYO3B, CAMK2B, CDK5RAP3, STMN1, BICDL1, FGD2, PBXIP1, WASL, PSTPIP2, KATNAL2, MAP10, MTA1, ARL6IP5, RFLNA,
MAPT, MYO9B, KLHL3, NDEL1, KIF12, DCTN6, EYS, DNAJC24, TUBA1B, SPTB, WIPF1, ARPC4, NEB, ARFGEF2, KITLG, TUBB6, MYO19, TAOK2, FILIP1, SYNPO2L, MYOT, ARPC1A, CRMP1, SPEF1, SLAIN1,
TUBAL3, AVIL, CFAP100, FKBP4, EML2, DRC9, TUBB3, SEPTIN8, SPAG5, FAM110C, NR1I3, KALRN, TMSB4Y, ABRA, TM4SF19, FERMT1, TMSB15B, ABI1, GPHN, MPRIP, CCDC42, TOGARAM1, STK33, RAPH1, KIFC2,
APPBP2, CAMSAP1, NOS3, NSMF, ANLN, KIF26A, NUMA1, SPTBN4, RASSF1, TNS4, ARHGAP39, MYO7B, ARPC2, TBCE, PARVA, CIB1, DYNLT3, MYO3A, ARL13B, GTSE1, CYLD, POTEKP, SEPTIN7, KIF18B, KIF3C,
KLHL1, CFAP53, DSP, FUZ, DBNL, PDXP, TWF1, STOML2, CLIP2, KIF17, EML3, TBC1D21, RTN2, PDLIM2, SNTG2, FAAH, PRPH, TRIM36, MAPRE1, FRMD4A, BIN3, COTL1, CLASP2, CLNS1A, MYO1F,
TTLL3, CCDC6, ARAP3, MARK2, PXN, GAS2L2, SRC, FNBP1, ESPN, SH3KBP1, MAP6, ACTL7B, ARHGAP26, KIF1A, TUBB1, SPAG17, KIF26B, ANAPC7, TMSB15C, PARVB, NAV3, DISC1, SYNE2, SPIRE1, ACTL8,
LRRC49, BSN, LIMK1, LZTS3, CFL1, CTNNA1, FMN2, IFT43, CCDC181, SGCE, ENAH, PTPN4, KIF22, MTSS1, ENC1, TUBB8B, SYNPO, TBCA, MAPRE2, CASS4, LRGUK, PFN2, TRIM9, EVL, SPTBN2,
SRCIN1, SORBS3, FNBP1L, FGD5, MAP7, KLC1, INVS, TLN2, KIF27, MYO10, TUBA8, SGCA, ARHGAP24, DYNLRB2, APBB1IP, MAP7D2, CABYR, SEPTIN1, MAP7D1, MYH9, NEFL, FERMT2, SPAG4, ACTR1A, MEFV,
CD2AP, SHROOM4, SPIRE2, AKAP12, SVBP, BAIAP2, EPB41L1, KIF5C, TWF2, SPTA1, RIMBP3B, FGD6, ACTA1, ACTR10, MAP9, DNM3, PFN3, GABARAPL3, MICAL1, NAV2, CFAP221, FGD3, KY, ACTR2, ABLIM1,
UACA, NUDC, DEF6, CABP1, TRIP10, CLASP1, DCLK2, SNTB1, SVIL, TUBA3E, HAUS6, GFAP, TRADD, PLEKHH2, KIF5A, SSH3, TRIM46, FGD4, BRK1, GABARAPL1, SORBS1, SYNM, ACTA2, KLC4, LCA5,
RAB3IP, CTNNA3, PDE4D, ODF1, KCNC3, PLEK2, MAP1A, CORO1C, KIF4B, CNOT12, WDR47, IFT20, FLNB, CAMSAP3, TTLL11, CORO2B, HOOK1, WASF3, KIF2C, TPGS2, GSN, MSRB1, CKAP2, FLII, SPAG6,
NPHP4, EZR, PTPN3, ADCY10, CDC42SE1, EML1, NAV1, AJUBA, KRT8, RFLNB, DENND2A, INPP5D, EPB41L4A, KLHL4, ATXN7, ERC2, MAP1LC3B2, VASP, DNAJC7, NOSTRIN, ACTC1, TCP11L2, ANK2, MAP1LC3C, PRKCE,
PTPN7, MISP, WIPI1, ERMN, TUBA4B, WIPF2, DYNLT2, TLK2, RAI14, TMSB4X, KLHL5, FES, KIF1C, TTLL9, MARCKS, SIRT2, DPYSL2, ARHGAP21, TRIM67, PLEKHH1, ABL1, ACTR6, LCP1, GAPDH, CLIC5,
RAPSN, DOCK2, DAPK1, TUBA1C, SPECC1L, RIGI, RHOA, DES, INPPL1, TMSB10, SHROOM1, KRT71, WDR90, PPP1R42, TTC28, MID1IP1, DCTN5, DYNC1H1, CAMSAP2, USH1G, PACSIN2, SYMPK, MED28, PDLIM7, ACTRT1,
KLHL2, GRIN2B, MAP1B, PCM1, KIF1B, PARD3, DMTN, SYNE1, KRIT1, TPM2, MAP1LC3A, TTLL6, MARVELD1, RASSF3, SPEF2, TRAF4, SGCG, IVNS1ABP, MAST1, EVPL, AIF1L, TUBA1A, ACTR3B, KATNAL1, CEP170B,
ZYX, WDR1, CARMIL2, PEAK1, NDE1, PIDD1, SIPA1L1, CCDC38, SPAST, CARMIL1, ARC, DIAPH1, PTPN14, RCC2, SEPTIN3, DCDC2, FLNC, KIF19, ACTN1, TUBB2A, SPATA7, MID1, TUBB2B, CHP1, TLN1,
BBLN, TRIP11, ATAT1, MICAL3, SWAP70, SYNJ2, APC, FGD1, CAPZA3, DAG1, SYBU, FAM161A, LASP1, KIF3A, FLNA, COBL, EPB41L3, SGCZ, SYNPO2, KATNIP, DNMBP, CDC42SE2, EPB41, MAPRE3, KLHL27,
MYO15A, MAP6D1, PICK1, SEPTIN12, RDX, ABRAXAS2, RASSF5, TTLL1, PIAS1, KIF9, MID2, DGKG, DCTN4, TEK, CTNNAL1, RND1, CTNNB1, DCTN1, PAFAH1B1, TUBB8, JMY, LIMA1, PPP1R9A, RIMBP3C, MATCAP1,
KCNAB2, DNM2, STK38L, NEXN, HDAC6, CORO1B, JAKMIP1, TCHP, TUBA3D, ANKRA2, CALCOCO2, MYO18A, RAB29, DYNLRB1, IFT88, CCSAP, TTLL8, HOOK2, TPPP, TMSB15A, UBXN11, GAS2L3, SPMIP6, GAN, EML4,
PKN2, KLC2, TUBB4A, AMPH, ANK3

Genes annotated directly: is active in, IBA | located in, IEA (22):
TMOD3, ADD3, CDC42EP4, LRRC10, FHOD3, ADD1, LMOD2, CDC42EP5, LMOD1, PREPL, FHOD1, TMOD1, LMOD3, TMOD4, CDC42EP2, KRT14, TMOD2, RAC3, BFSP2, CDC42EP3, ADD2, CDC42EP1

Genes annotated directly: located in, ISS; IEA (5):
- JUP (junction plakoglobin)
- MARK1 (microtubule affinity regulating kinase 1)
- SHROOM2 (shroom family member 2)
- SHROOM3 (shroom family member 3)
- TENM1 (teneurin transmembrane protein 1)

Shown not to apply (1):
- MFHAS1 (multifunctional ROCO family signaling regulator 1): located in, IDA PMID:24286120

Identifier: GO:0005856
Parent terms: is a intracellular membraneless organelle
Child terms with annotated genes: axoneme (237); septin ring (13); spectrin-associated cytoskeleton (13); actin cytoskeleton (668); microtubule cytoskeleton (1283); cortical cytoskeleton (110); septin cytoskeleton (15); septin collar (1); perinuclear theca (14); ciliary rootlet (9); intermediate filament cytoskeleton (183); tubulin complex (1); microtubule bundle (6); polymeric cytoskeletal fiber (657); presynaptic cytoskeleton (5); postsynaptic cytoskeleton (17); spindle matrix (1)
